Organism: Homo sapiens
Source: Harmonizome dataset GO Biological Process Annotations 2025
Set type: biological process
Association: gene-biological process associations from curated gene annotations
Measurement: association by literature curation

Genes (20):
- DFFB (DNA fragmentation factor subunit beta)
- DNASE1L1 (deoxyribonuclease 1 like 1)
- REXO4 (RNA exonuclease 4)
- APEX1 (apurinic/apyrimidinic endodeoxyribonuclease 1)
- FBH1 (F-box DNA helicase 1)
- DICER1 (dicer 1, ribonuclease III)
- TREX1 (three prime repair exonuclease 1)
- DNASE1L2 (deoxyribonuclease 1 like 2)
- FOXL2 (forkhead box L2)
- CECR2 (CECR2 histone acetyl-lysine reader)
- ENDOG (endonuclease G)
- MUS81 (MUS81 structure-specific endonuclease subunit)
- ISG20 (interferon stimulated exonuclease gene 20)
- DNASE1L3 (deoxyribonuclease 1L3)
- DNASE2B (deoxyribonuclease 2 beta)
- DNASE1 (deoxyribonuclease 1)
- DNASE2 (deoxyribonuclease 2, lysosomal)
- TREX2 (three prime repair exonuclease 2)
- EXOG (exo/endonuclease G)
- SETMAR (SET and mariner transposase domain methyltransferase)

Gene set: DNA catabolic process
The cellular DNA metabolic process resulting in the breakdown of DNA, deoxyribonucleic acid, one of the two main types of nucleic acid, consisting of a long unbranched macromolecule formed from one or two strands of linked deoxyribonucleotides, the 3'-phosphate group of each constituent deoxyribonucleotide being joined in 3',5'-phosphodiester linkage to the 5'-hydroxyl group of the deoxyribose moiety of the next one. (Gene Ontology, GO_0006308)
Link: http://amigo.geneontology.org/amigo/term/GO:0006308
